Autosomal spastic paraplegia type 30 ORPHA:101010
Homo sapiens, Enrichr library Orphanet Augmented 2021

Set type: genes associated with a disease
Resource: http://www.orphadata.org/

Genes (101):
ABCC8, ACTL6B, ADCY1, ADCYAP1R1, ADGRA1, APLP1, ASPNAT, ASTN1, ATRNL1, B4GALNT4, BRSK2, BSN, C2CD4C, CACNA1B, CACNG7, CAMKV, CASKIN1, CCDC177, CELF3, CERS1, CHRNA4, CLVS2, CNTFR, CNTN2, COL26A1,
CRHR1, CSPG5, CTNND2, DPYSL5, EFNB3, ENTREP2, EPHA7, ERC2, FBLL1, GABRB3, GAP43, GDAP1L1, GRIA2, GRID2, GRIK3, GRIK5, HCN4, HRH3, INA, JPH3, KCNC1, KCNJ4, KCNQ2, KIF1A, KIF5A,
KIF5C, LINGO1, LRRC4B, LRRTM1, MAPK4, MAPK8IP1, MAPK8IP2, MPP2, MSI1, MYT1, NCAN, NDRG4, NKAIN1, NOL4, OGDHL, PAK5, PCDH8, PHF21B, PLPPR5, PPM1E, PRR36, RIMS4, RND2, SALL2, SALL3,
SCRT1, SEPTIN3, SH3GL2, SH3GL3, SLC35F1, SLC8A2, SLITRK3, SNAP91, SNCB, SRCIN1, ST8SIA3, STXBP5L, SULT4A1, SYT3, SYT4, TCEAL2, TCEAL5, TMEM151B, TMEM179, TMEM59L, TTBK1, TUBB2B, UNC13A, WNK2, ZCCHC12,
ZDHHC22
